GO term: DUBm complex
Species: Xenopus tropicalis
Database: Gene Ontology annotations
Description: A protein complex that forms part of SAGA-type complexes SAGA and SLIK, and mediates deubiquitination of histone H2B. In S. cerevisiae, the DUBm consists of the proteins Ubp8p, Sgf11p, Sus1p, and Sgf73p.
Identifier: GO:0071819
Synonyms: deubiquitinating module; deubiquitination module
Parent terms: is a nuclear protein-containing complex
Aspect: cellular component
Evidence codes: IBA biological aspect of ancestor; IEA electronic annotation

Genes annotated directly (2):
- atxn7l3 (ataxin 7-like 3): part of, IEA; IBA
- eny2 (enhancer of yellow 2 homolog): part of, IEA; IBA
